Organism: Homo sapiens
Source: Rat Genome Database disease ontology annotations
Evidence codes: IAGP association of genotype and phenotype

Genes annotated directly (1):
- ASXL3 (ASXL transcriptional regulator 3): IAGP from ClinVar; IAGP from OMIM; IAGP from ClinVar PMID:23383720; 2 more

Disease: Bainbridge-Ropers syndrome
A syndrome that is characterized by delayed psychomotor development, severe intellectual disability with poor or absent speech, hypotonia, feeding difficulties, poor growth, and dysmorphic facial features and that has material basis in heterozygous mutation in the ASXL3 gene on chromosome 18q12.
Identifier: DOID:0080893
Synonyms: ASXL3-RELATED CONDITION; ASXL3-related disorder; BRPS; SEVERE FEEDING DIFFICULTIES-FAILURE TO THRIVE-MICROCEPHALY DUE TO ASXL3 DEFICIENCY SYNDROME
Parent terms: is a autosomal dominant disease; is a syndrome; is a Growth Disorders; is a Developmental Disabilities; is a Psychomotor Disorders
